# GATA3 (GATA binding protein 3)

Organism: Homo sapiens
Source: ChEA3 tissue library, muscle
Content: genes co-expressed with the factor in samples of this tissue

Co-expressed genes (300):
LEF1 HIC2 FBN3 RAB25 SP6 VANGL2 FOXP4 ARID3A KDF1 GRHL3 TRIM71 DSC2 IGDCC3 PTPRF SALL4 CDH10 ISL1 FGFR3 CTD-2105E13.6 HAND1 TMEM88 ARID3B NUAK2 LPAR2 NDNF
SSC4D MDFI PRTG SH3BP1 F2RL1 FAM163A DSG2 UNC5C VGLL1 SINHCAF CRYBG2 CHSY1 KIF5C SELENOV STXBP2 MCHR1 APBA2 FGFR2 SEPTIN6 DUOXA1 TUBB2B NME4 FAM171A1 ARHGAP40 SOX4
PKP3 MEX3A FOXA3 CYP2S1 SPINT1 VTCN1 IGF2BP1 SLC16A9 FIGNL2 TRIM29 EFNA4 SERPINB9 LIN28B SALL3 HTR1E ADAMTS18 LINGO1 CDC42BPG TMEFF1 CELSR3 TFAP2A F11R RBBP8NL SSBP3 ALOX15
S100A14 NYAP1 LIN28A DNMT3B MSANTD3-TMEFF1 BAIAP2L1 KDR LIMD2 LEMD1 CCKBR UGT3A2 SLC7A3 KDM5B EFNA2 EFNA1 RAB38 STX3 WDR86 KIF26A PLEKHG4B PGLYRP4 EFNA3 SALL1 ISM2 FOXN1
ZNF467 KRT10 PROSER1 KRT5 TLX1 PRSS8 PLPPR5 RHOV CRHBP IGLON5 GRIN2D RPS6KA1 CDH3 KRT15 CBX2 CARD11 ELFN1 GPR19 BLMH SPTBN2 LYPD3 ENTREP2 TFAP2C EDARADD PRKD2
MARCKSL1 MDK SPINDOC ZIC3 WNT6 XAGE2 KRTDAP GUCA1A TMEM9 FKBP1B GABRP KRT1 TCF7L1 KCNMB4 USB1 EPS8L1 IGF2BP2 INPP5F DSC3 BCL9 CRB2 XRCC1 GSTP1 SCEL NOL4L
TVP23C-CDRT4 TSPAN13 GPR143 CACNG4 SALL2 C2CD4C YWHAZ DCAF7 OVOL2 KHDRBS1 PI4KAP2 BCORL1 BAMBI ELAVL1 SACK1H KRT4 GLI2 TMEM125 LTB SNRPA CMIP DLL3 KCNQ2 FAM163B GFRA3
GRHL2 MACROH2A2 KRT13 CLDN6 NLGN4X SLC18A3 ZNF697 ARAP3 HNRNPA1 GALNT8 FLI1 NELFA PHF21B JADE3 NT5DC2 HSP90B1 SOX21 RNF44 SRC CPXM1 COL17A1 ESRP1 PLEKHA8 INAVA SLC25A6
IVL SLCO2A1 PTPRD L1TD1 PAFAH1B3 WASF1 ZCCHC3 SMARCD1 RAC1 ARHGEF19 DLG4 WBP11 FAM89A CASK STRA6 RPP25 PTPN5 LYPLA2 CCNJL ARID1A MAML3 TGFB2 GPSM3 KRT19 KDELR1
CCNB1IP1 ECEL1P2 IGF2BP3 SAP130 CGN NIPSNAP1 WDR18 PAK4 FSCN1 NSUN7 SEMA4B UPK2 FBL EFNB1 CBL ASCL4 SPIN4 PANX2 SMARCC1 TMEM92 ATXN2L NINL MGAT3 SFN CPNE2
PBX2 KRT8 TACSTD2 AKAP17A FREM1 TSPAN18 BNIP3P9 NECAB2 HNRNPA0 SUFU ARHGAP42 FLNB RYBP MGAT5B C20orf96 B4GALT6 HS3ST6 LRRC75B TNFRSF10B DDX41 NECTIN2 CYP26A1 TMEM200B LSR LYN
WNT3 TLE3 KRT18 GNAS CCL19 B4GALNT4 CMTM7 SLC39A2 EDAR EVPL CAMSAP3 AP1M2 HAPLN4 PRSS16 MSX2 IER2 SHC2 FBXL12 EIF2AK1 LSM14A LHX8 BMP2 PRMT2IP SNX24 MPPED1
